Organism: Homo sapiens
Source: miEAA, NPInter precursor

microRNAs (1):
hsa-mir-30c-1

microRNA set: ELOVL4
